# Orthopnea

Organism: Homo sapiens
Source: Human Phenotype Ontology gene annotations

A sensation of breathlessness in the recumbent position, relieved by sitting or standing.

Genes with this phenotype in their diseases (95):
- ABCC9 (ATP binding cassette subfamily C member 9): Familial isolated dilated cardiomyopathy (ORPHA:154, frequent)
- ACTC1 (actin alpha cardiac muscle 1): Atrial septal defect, ostium secundum type (ORPHA:99103, occasional); Familial isolated dilated cardiomyopathy (ORPHA:154, frequent)
- ACTN2 (actinin alpha 2): Familial isolated dilated cardiomyopathy (ORPHA:154, frequent)
- ANG (angiogenin): Amyotrophic lateral sclerosis (ORPHA:803, occasional)
- ANKRD1 (ankyrin repeat domain 1): Familial isolated dilated cardiomyopathy (ORPHA:154, frequent)
- ANXA11 (annexin A11): Amyotrophic lateral sclerosis (ORPHA:803, occasional)
- ATXN2 (ataxin 2): Amyotrophic lateral sclerosis (ORPHA:803, occasional)
- BAG3 (BAG cochaperone 3): Familial isolated dilated cardiomyopathy (ORPHA:154, frequent)
- BAG5 (BAG cochaperone 5): Familial isolated dilated cardiomyopathy (ORPHA:154, frequent)
- CAP2 (cyclase associated actin cytoskeleton regulatory protein 2): Familial isolated dilated cardiomyopathy (ORPHA:154, frequent)
- CCNF (cyclin F): Amyotrophic lateral sclerosis (ORPHA:803, occasional)
- CFAP410 (cilia and flagella associated protein 410): Amyotrophic lateral sclerosis (ORPHA:803, occasional)
- CHCHD10 (coiled-coil-helix-coiled-coil-helix domain containing 10): Amyotrophic lateral sclerosis (ORPHA:803, occasional)
- CHMP2B (charged multivesicular body protein 2B): Amyotrophic lateral sclerosis (ORPHA:803, occasional)
- CITED2 (Cbp/p300 interacting transactivator with ED-rich tail 2): Atrial septal defect, ostium secundum type (ORPHA:99103, occasional)
- CRYAB (crystallin alpha B): Familial isolated dilated cardiomyopathy (ORPHA:154, frequent)
- CSRP3 (cysteine and glycine rich protein 3): Familial isolated dilated cardiomyopathy (ORPHA:154, frequent)
- DAO (D-amino acid oxidase): Amyotrophic lateral sclerosis (ORPHA:803, occasional)
- DCTN1 (dynactin subunit 1): Amyotrophic lateral sclerosis (ORPHA:803, occasional)
- DES (desmin): Familial isolated dilated cardiomyopathy (ORPHA:154, frequent)
- DMD (dystrophin): Familial isolated dilated cardiomyopathy (ORPHA:154, frequent)
- DOLK (dolichol kinase): Familial isolated dilated cardiomyopathy (ORPHA:154, frequent)
- DSG2 (desmoglein 2): Familial isolated dilated cardiomyopathy (ORPHA:154, frequent)
- DSP (desmoplakin): Familial isolated dilated cardiomyopathy (ORPHA:154, frequent)
- ERBB4 (erb-b2 receptor tyrosine kinase 4): Amyotrophic lateral sclerosis (ORPHA:803, occasional)
- FHL2 (four and a half LIM domains 2): Familial isolated dilated cardiomyopathy (ORPHA:154, frequent)
- FIG4 (FIG4 phosphoinositide 5-phosphatase): Amyotrophic lateral sclerosis (ORPHA:803, occasional)
- FKTN (fukutin): Familial isolated dilated cardiomyopathy (ORPHA:154, frequent)
- FLNC (filamin C): Familial isolated dilated cardiomyopathy (ORPHA:154, frequent); Familial isolated restrictive cardiomyopathy (ORPHA:75249, occasional)
- FUS (FUS DNA/RNA binding protein): Amyotrophic lateral sclerosis (ORPHA:803, occasional)
- GATA4 (GATA binding protein 4): Atrial septal defect, ostium secundum type (ORPHA:99103, occasional)
- GATA6 (GATA binding protein 6): Atrial septal defect, ostium secundum type (ORPHA:99103, occasional)
- GATAD1 (GATA zinc finger domain containing 1): Familial isolated dilated cardiomyopathy (ORPHA:154, frequent)
- GET3 (guided entry of tail-anchored proteins factor 3, ATPase): Familial isolated dilated cardiomyopathy (ORPHA:154, frequent)
- GLE1 (GLE1 RNA export mediator): Amyotrophic lateral sclerosis (ORPHA:803, occasional)
- GLT8D1 (glycosyltransferase 8 domain containing 1): Amyotrophic lateral sclerosis (ORPHA:803, occasional)
- HAND2 (heart and neural crest derivatives expressed 2): Familial isolated dilated cardiomyopathy (ORPHA:154, frequent)
- HNRNPA1 (heterogeneous nuclear ribonucleoprotein A1): Amyotrophic lateral sclerosis (ORPHA:803, occasional)
- JPH2 (junctophilin 2): Familial isolated dilated cardiomyopathy (ORPHA:154, frequent)
- KIF20A (kinesin family member 20A): Familial isolated restrictive cardiomyopathy (ORPHA:75249, occasional)
- LAMA4 (laminin subunit alpha 4): Familial isolated dilated cardiomyopathy (ORPHA:154, frequent)
- LDB3 (LIM domain binding 3): Familial isolated dilated cardiomyopathy (ORPHA:154, frequent)
- LMNA (lamin A/C): Familial isolated dilated cardiomyopathy (ORPHA:154, frequent)
- LMOD2 (leiomodin 2): Familial isolated dilated cardiomyopathy (ORPHA:154, frequent)
- LRP12 (LDL receptor related protein 12): Amyotrophic lateral sclerosis (ORPHA:803, occasional)
- MATR3 (matrin 3): Amyotrophic lateral sclerosis (ORPHA:803, occasional)
- MYBPC3 (myosin binding protein C3): Familial isolated dilated cardiomyopathy (ORPHA:154, frequent)
- MYH6 (myosin heavy chain 6): Atrial septal defect, ostium secundum type (ORPHA:99103, occasional); Familial isolated dilated cardiomyopathy (ORPHA:154, frequent)
- MYH7 (myosin heavy chain 7): Familial isolated dilated cardiomyopathy (ORPHA:154, frequent)
- MYOZ2 (myozenin 2): hypertrophic cardiomyopathy 16 (OMIM:613838, 1/8)
- MYPN (myopalladin): Familial isolated dilated cardiomyopathy (ORPHA:154, frequent); Familial isolated restrictive cardiomyopathy (ORPHA:75249, occasional)
- NEFH (neurofilament heavy chain): Amyotrophic lateral sclerosis (ORPHA:803, occasional)
- NEK1 (NIMA related kinase 1): Amyotrophic lateral sclerosis (ORPHA:803, occasional)
- NEXN (nexilin F-actin binding protein): Familial isolated dilated cardiomyopathy (ORPHA:154, frequent)
- NKX2-5 (NK2 homeobox 5): Atrial septal defect, ostium secundum type (ORPHA:99103, occasional)
- NRAP (nebulin related anchoring protein): Familial isolated dilated cardiomyopathy (ORPHA:154, frequent); dilated cardiomopathy 2N (OMIM:621595, 1/1)
- OPTN (optineurin): Amyotrophic lateral sclerosis (ORPHA:803, occasional)
- PFN1 (profilin 1): Amyotrophic lateral sclerosis (ORPHA:803, occasional)
- PLN (phospholamban): Familial isolated dilated cardiomyopathy (ORPHA:154, frequent)
- PPCS (phosphopantothenoylcysteine synthetase): Familial isolated dilated cardiomyopathy (ORPHA:154, frequent)
- PRDM16 (PR/SET domain 16): Familial isolated dilated cardiomyopathy (ORPHA:154, frequent)
- PRPH (peripherin): Amyotrophic lateral sclerosis (ORPHA:803, occasional)
- PSEN1 (presenilin 1): Familial isolated dilated cardiomyopathy (ORPHA:154, frequent)
- PSEN2 (presenilin 2): Familial isolated dilated cardiomyopathy (ORPHA:154, frequent)
- RAF1 (Raf-1 proto-oncogene, serine/threonine kinase): Familial isolated dilated cardiomyopathy (ORPHA:154, frequent)
- RBM20 (RNA binding motif protein 20): Familial isolated dilated cardiomyopathy (ORPHA:154, frequent)
- RFC4 (replication factor C subunit 4): Morimoto-Ryu-Malicdan neuromuscular syndrome (OMIM:621010, 1/1)
- RPL3L (ribosomal protein L3 like): Familial isolated dilated cardiomyopathy (ORPHA:154, frequent)
- SCN5A (sodium voltage-gated channel alpha subunit 5): Familial isolated dilated cardiomyopathy (ORPHA:154, frequent)
- SDHA (succinate dehydrogenase complex flavoprotein subunit A): Familial isolated dilated cardiomyopathy (ORPHA:154, frequent)
- SGCD (sarcoglycan delta): Familial isolated dilated cardiomyopathy (ORPHA:154, frequent)
- SOD1 (superoxide dismutase 1): Amyotrophic lateral sclerosis (ORPHA:803, occasional)
- SQSTM1 (sequestosome 1): Amyotrophic lateral sclerosis (ORPHA:803, occasional)
- TAF15 (TATA-box binding protein associated factor 15): Amyotrophic lateral sclerosis (ORPHA:803, occasional)
- TAF1A (TATA-box binding protein associated factor, RNA polymerase I subunit A): Familial isolated dilated cardiomyopathy (ORPHA:154, frequent)
- TAFAZZIN (tafazzin, phospholipid-lysophospholipid transacylase): Familial isolated dilated cardiomyopathy (ORPHA:154, frequent)
- TARDBP (TAR DNA binding protein): Amyotrophic lateral sclerosis (ORPHA:803, occasional)
- TBK1 (TANK binding kinase 1): Amyotrophic lateral sclerosis (ORPHA:803, occasional)
- TBX20 (T-box transcription factor 20): Atrial septal defect, ostium secundum type (ORPHA:99103, occasional)
- TCAP (titin-cap): Familial isolated dilated cardiomyopathy (ORPHA:154, frequent)
- TLL1 (tolloid like 1): Atrial septal defect, ostium secundum type (ORPHA:99103, occasional)
- TMPO (thymopoietin): Familial isolated dilated cardiomyopathy (ORPHA:154, frequent)
- TNNC1 (troponin C1, slow skeletal and cardiac type): Familial isolated dilated cardiomyopathy (ORPHA:154, frequent)
- TNNI3 (troponin I3, cardiac type): Familial isolated dilated cardiomyopathy (ORPHA:154, frequent); Familial isolated restrictive cardiomyopathy (ORPHA:75249, occasional)
- TNNT2 (troponin T2, cardiac type): Familial isolated dilated cardiomyopathy (ORPHA:154, frequent); Familial isolated restrictive cardiomyopathy (ORPHA:75249, occasional)
- TPM1 (tropomyosin 1): Familial isolated dilated cardiomyopathy (ORPHA:154, frequent)
- TREM2 (triggering receptor expressed on myeloid cells 2): Amyotrophic lateral sclerosis (ORPHA:803, occasional)
- TTN (titin): Familial isolated dilated cardiomyopathy (ORPHA:154, frequent); Hereditary myopathy with early respiratory failure (ORPHA:178464, frequent)
- TXNRD2 (thioredoxin reductase 2): Familial isolated dilated cardiomyopathy (ORPHA:154, frequent)
- UBQLN2 (ubiquilin 2): Amyotrophic lateral sclerosis (ORPHA:803, occasional)
- UNC13A (unc-13 homolog A): Amyotrophic lateral sclerosis (ORPHA:803, occasional)
- VAPB (VAMP associated protein B and C): Amyotrophic lateral sclerosis (ORPHA:803, occasional)
- VCL (vinculin): Familial isolated dilated cardiomyopathy (ORPHA:154, frequent)
- VCP (valosin containing protein): Amyotrophic lateral sclerosis (ORPHA:803, occasional)
- VEZF1 (vascular endothelial zinc finger 1): Familial isolated dilated cardiomyopathy (ORPHA:154, frequent)

Identifier: HP:0012764
Parent terms: is a Dyspnea
